# GO0060043 regulation of cardiac muscle cell proliferation

Organism: Rattus norvegicus
Source: miEAA, miRWalk GO mature

microRNAs (1):
- rno-miR-1-3p
